focusing
Homo sapiens, Harmonizome dataset GeneRIF Biological Term Annotations

Set type: biological term
Association: gene-biological term associations from literature-supported statements describing functions of genes
Measurement: association by literature curation

Genes (87):
ABCC2, ACE, ACE2, AGTR2, AKT1, ANXA5, APP, AQP2, ASPH, BACE1, BAX, BCL2, BPGM, BRAF, C4A, C4B, C7, CCR2, CCR5, CEACAM1, CKAP5, CSF2, CX3CL1, DGAT1, DGAT2,
DPP4, DRD2, EPO, ERBB2, ERCC2, FOXC2, FXYD5, GCG, GGT1, GH1, GLI1, GOT1, GPT, GSTK1, HIF1A, HMGB1, IGFBP3, IL33, IRS1, KMT2A, LGALS8, MAP3K7, MAPT, MDM2, MEN1,
MIR10B, MTOR, MUC5B, MYC, MYCN, MYD88, NOS3, ORM2, P2RX4, P4HTM, PARP1, PRKAA1, PROX1, PYY, RAB7A, SCN5A, SERPINA1, SLC7A5, SMAD3, SMAD4, SNCA, STARD13, STAT3, STAT4, STAT5A,
STAT5B, STAT6, TAB1, TAB2, TF, TLR3, TNFRSF12A, TNFSF12, TP53, WRN, XRCC1, ZAP70
